microRNA set: ZSCAN5B
Species: Homo sapiens
Database: miEAA, TransmiR Transcription factors precursor

microRNAs (3):
- hsa-mir-10396a
- hsa-mir-12136
- hsa-mir-3648-2
